# cervix uteri carcinoma in situ

Organism: Rattus norvegicus
Source: Alliance of Genome Resources disease annotations
Evidence codes: IEA electronic annotation

An uterus carcinoma in situ that is located in the uterine cervix.

Associated genes (52):
- Rela (RELA proto-oncogene, NF-kB subunit): marker via orthology, IEA based on RELA (Hsa)
- Stat3 (signal transducer and activator of transcription 3): marker via orthology, IEA based on STAT3 (Hsa)
- Msh2 (mutS homolog 2): marker via orthology, IEA based on MSH2 (Hsa)
- Pdcd1 (programmed cell death 1): marker via orthology, IEA based on PDCD1 (Hsa)
- Brca1 (BRCA1, DNA repair associated): implicated via orthology, IEA based on BRCA1 (Hsa)
- Terc (telomerase RNA component): implicated via orthology, IEA based on TERC (Hsa)
- Tert (telomerase reverse transcriptase): marker via orthology, IEA based on TERT (Hsa)
- Ccnd1 (cyclin D1): marker via orthology, IEA based on CCND1 (Hsa)
- Ctnna1 (catenin alpha 1): marker via orthology, IEA based on CTNNA1 (Hsa)
- Tp73 (tumor protein p73): marker via orthology, IEA based on TP73 (Hsa)
- Cdkn1b (cyclin-dependent kinase inhibitor 1B): marker via orthology, IEA based on CDKN1B (Hsa)
- Hdac1 (histone deacetylase 1): marker via orthology, IEA based on HDAC1 (Hsa)
- Adam9 (ADAM metallopeptidase domain 9): marker via orthology, IEA based on ADAM9 (Hsa)
- Cdh1 (cadherin 1): implicated via orthology, IEA based on CDH1 (Hsa)
- Tp63 (tumor protein p63): marker via orthology, IEA based on TP63 (Hsa)
- Hdac1l (histone deacetylase 1-like): marker via orthology, IEA based on HDAC1 (Hsa)
- Hdac2 (histone deacetylase 2): marker via orthology, IEA based on HDAC2 (Hsa)
- Mgp (matrix Gla protein): marker via orthology, IEA based on MGP (Hsa)
- Igfbp3 (insulin-like growth factor binding protein 3): marker via orthology, IEA based on IGFBP3 (Hsa)
- Cdk4 (cyclin-dependent kinase 4): marker via orthology, IEA based on CDK4 (Hsa)
- Ccne1 (cyclin E1): marker via orthology, IEA based on CCNE1 (Hsa)
- Srsf1 (serine and arginine rich splicing factor 1): marker via orthology, IEA based on SRSF1 (Hsa)
- Tlr9 (toll-like receptor 9): marker via orthology, IEA based on TLR9 (Hsa)
- Cdkn1a (cyclin-dependent kinase inhibitor 1A): marker via orthology, IEA based on CDKN1A (Hsa)
- RT1-Db2 (RT1 class II, locus Db2): implicated via orthology, IEA based on HLA-DRB1 (Hsa)
- Cd46 (CD46 molecule): marker via orthology, IEA based on CD46 (Hsa)
- Il1b (interleukin 1 beta): implicated via orthology, IEA based on IL1B (Hsa)
- Ptgs2 (prostaglandin-endoperoxide synthase 2): marker via orthology, IEA based on PTGS2 (Hsa)
- Mlh1 (mutL homolog 1): marker via orthology, IEA based on MLH1 (Hsa)
- Cadm1 (cell adhesion molecule 1): marker via orthology, IEA based on CADM1 (Hsa)
- Mmp2 (matrix metallopeptidase 2): marker via orthology, IEA based on MMP2 (Hsa)
- Faslg (Fas ligand): marker via orthology, IEA based on FASLG (Hsa)
- Bcl2 (BCL2, apoptosis regulator): marker via orthology, IEA based on BCL2 (Hsa)
- Cdkn2b (cyclin-dependent kinase inhibitor 2B): implicated via orthology, IEA based on CDKN2A (Hsa) | marker via orthology, IEA based on CDKN2A (Hsa), CDKN2B (Hsa); IEA based on CDKN2A (Hsa)
- Pten (phosphatase and tensin homolog): marker via orthology, IEA based on PTEN (Hsa)
- Cdkn2a (cyclin-dependent kinase inhibitor 2A): marker via orthology, IEA based on CDKN2A (Hsa)
- Top2a (DNA topoisomerase II alpha): marker via orthology, IEA based on TOP2A (Hsa)
- Vegfa (vascular endothelial growth factor A): marker via orthology, IEA based on VEGFA (Hsa)
- Phb1l2 (prohibitin 1 like 2): marker via orthology, IEA based on PHB1 (Hsa)
- Xiap (X-linked inhibitor of apoptosis): marker via orthology, IEA based on XIAP (Hsa)
- Skp2 (S-phase kinase associated protein 2): marker via orthology, IEA based on SKP2 (Hsa)
- Hdac6 (histone deacetylase 6): marker via orthology, IEA based on HDAC6 (Hsa)
- Ccng1 (cyclin G1): marker via orthology, IEA based on CCNG1 (Hsa)
- Mir21 (microRNA 21): marker via orthology, IEA based on MIR21 (Hsa)
- Thrb (thyroid hormone receptor beta): implicated via orthology, IEA based on THRB (Hsa)
- Cd46l1 (CD46 molecule like 1): marker via orthology, IEA based on CD46 (Hsa)
- Dlg1 (discs large MAGUK scaffold protein 1): marker via orthology, IEA based on DLG1 (Hsa)
- RT1-Db1 (RT1 class II, locus Db1): implicated via orthology, IEA based on HLA-DRB1 (Hsa)
- Cd274 (CD274 molecule): marker via orthology, IEA based on CD274 (Hsa)
- Csf1r (colony stimulating factor 1 receptor): marker via orthology, IEA based on CSF1R (Hsa)
- Rb1 (RB transcriptional corepressor 1): marker via orthology, IEA based on RB1 (Hsa)
- Phb1 (prohibitin 1): marker via orthology, IEA based on PHB1 (Hsa)

Identifier: DOID:8991
Synonyms: carcinoma in situ of cervix; carcinoma in situ of uterine cervix; carcinoma of cervix stage 0; cervical intraepithelial neoplasia; Cervical Intraepithelial Neoplasia, Grade III; cervical intraepithelial neoplasia grade III with severe dysplasia
Parent terms: is a Uterine Cervical Neoplasms; is a uterus carcinoma in situ
